UMP biosynthetic process (GO:0006222)
Homo sapiens, miEAA, GO Annotations indirect mature

microRNAs (46):
- hsa-miR-1224-3p
- hsa-miR-124-3p
- hsa-miR-1270
- hsa-miR-146a-5p
- hsa-miR-146b-5p
- hsa-miR-1827
- hsa-miR-185-5p
- hsa-miR-197-3p
- hsa-miR-27a-5p
- hsa-miR-28-5p
- hsa-miR-3127-3p
- hsa-miR-3139
- hsa-miR-3160-3p
- hsa-miR-3664-3p
- hsa-miR-3929
- hsa-miR-4306
- hsa-miR-4433a-3p
- hsa-miR-4478
- hsa-miR-4531
- hsa-miR-4644
- hsa-miR-4649-3p
- hsa-miR-4663
- hsa-miR-4722-5p
- hsa-miR-4768-3p
- hsa-miR-485-5p
- hsa-miR-5192
- hsa-miR-610
- hsa-miR-620
- hsa-miR-665
- hsa-miR-6734-3p
- hsa-miR-6746-5p
- hsa-miR-6756-3p
- hsa-miR-6758-5p
- hsa-miR-6771-5p
- hsa-miR-6808-5p
- hsa-miR-6826-3p
- hsa-miR-6856-5p
- hsa-miR-6884-5p
- hsa-miR-6893-5p
- hsa-miR-708-5p
- hsa-miR-7153-5p
- hsa-miR-7160-5p
- hsa-miR-8064
- hsa-miR-8485
- hsa-miR-9-5p
- hsa-miR-940
